Organism: Homo sapiens
Source: miEAA, miRWalk GO mature

microRNAs (2):
hsa-miR-106b-5p hsa-miR-346

microRNA set: GO0032233 positive regulation of actin filament bundle assembly
